# TG(16:0/24:1(15Z)/24:1(15Z))

Organism: Homo sapiens
Source: Harmonizome dataset HMDB Metabolites of Enzymes
Set type: metabolite
Association: protein-metabolite associations by manual literature curation
Measurement: association by literature curation

Genes (34):
APOA1, APOA4, APOA5, APOB, APOC3, APOE, CD36, CEL, CES1, CETP, CPT1A, CPT1B, CPT2, DGAT1, DGAT2, LIPA, LIPC, LIPE, LIPF, LIPG, LPL, MGLL, MOGAT1, MOGAT2, MOGAT3,
MTTP, P4HB, PLB1, PNLIP, PNLIPRP1, PNLIPRP2, PNPLA3, PNPLA4, SLC27A1

Link: http://www.hmdb.ca/metabolites/HMDB44233
